PMC9441936-Table 1.docx-0-ABL1 ABL1
Homo sapiens, Enrichr library Rummagene kinases

Study: PMC9441936
Set type: gene sets mined from supplementary tables of open-access papers
Resource: https://rummagene.com/

Genes (34):
ARID5B ANKRD11 ACVR1 ARAF ABL2 AMER1 ARID2 NSD3 AXIN2 ALOX12B AKT1 NSD2 NEGR1 AURKA AKT2 RYBP NFE2L2 AKT3 SF3B1 AGO2 AURKB TET2 STAT5A SH2B3 ASXL2
ACVR1B SETD2 STAT5B SNCAIP SDHAF2 ASXL1 ARID1B RXRA ARFRP1
